Organism: Mus musculus
Source: DIANA-TarBase v9

Targets supported by qCLASH (1):
- Tbc1d15 (TBC1 domain family, member 15)

microRNA: mmu-miR-700-3p
